Organism: Homo sapiens
Source: Harmonizome dataset CCLE Cell Line Proteomics
Set type: cell line
Association: gene-cell line associations by differential expression of genes across cell lines
Measurement: protein expression by mass spectrometry

Genes (325):
ANKRD54, CHDH, NOTCH3, GSTM2, SHB, GGA1, PSMB1, EVI5, ST3GAL1, ZFP36L1, SEMA3A, CAMSAP2, ERCC4, PHACTR2, TYW5, SBF2, SNCG, EPHA4, USP16, KAT5, TIPIN, YWHAQ, ZW10, ASMTL, CD58,
PABPC1L, ABHD14B, RAB19, RHOG, ETV3, SLC6A15, SOD3, TRIM25, CAMK4, ILRUN, NEK4, CYLD, DPCD, MAP4K2, MED13, SLCO3A1, DCP1B, HSPA2, SERPINB9, AKR1D1, SCAND1, KIAA1143, RPL31, CIAO3, TNIP2,
ZNF362, FRMD5, DNAH9, ALS2, PBK, COL11A1, MAP2K4, FAM120B, STEAP2, ATG3, ATF1, RPL13A, SEC61A1, C2CD2L, KIAA1191, PFDN1, SNF8, ZNF827, COPA, ASXL2, POLR2I, DOCK1, CSDE1, TSPAN8, ERP44,
ECPAS, RNF213, LARS1, NES, ARPP19, AK1, KIF23, PHKG2, TMEM87A, NAP1L1, SND1, FBXO45, SMURF1, PIR, POLR1B, LSM7, TFEB, ALKBH8, HMBS, INAVA, RTF1, UPRT, CASC3, CHRAC1, BICC1,
DDX24, RAD23A, NOP10, HNRNPUL1, NOLC1, CCDC117, BST1, TRAF6, CDC20, IKZF4, PRKAR2A, DCAF16, MYH10, CDKN2A, UBE2V1, PROS1, ACTL8, FIGNL1, KCNK1, TGIF1, GID8, FIZ1, MTA2, PYCR3, ZFAND1,
MVP, CSPP1, NUDCD2, WDR24, HDGFL2, MCRIP2, MAGEA4, PALM3, QTRT1, TAB1, THUMPD3, ZC3H14, TMED9, TYW3, FITM2, WARS1, BIN3, HLCS, SLITRK6, USF2, BTF3L4, SLIT1, PHF10, PANX2, IRAK1,
ELP4, PLXNA1, NPNT, DCD, EIF4G1, SCARB2, ZNF597, IFI16, LSM8, SINHCAF, VPS36, CLSTN1, SYT1, ATF6, KDM1A, PAXBP1, LMBR1, EML5, RPS24, VARS1, UBXN1, TUBG2, REXO1, SNX15, ATL3,
DIAPH1, PLPP3, ZNF598, SLC43A3, MLLT11, RDX, CALCOCO2, ALKBH2, DPEP1, PGAM5, PCF11, ADSL, FIG4, DDT, TCAF2, RBM25, LY6D, CRBN, CAB39, TNS1, DST, EPHX2, SF3A3, ZNF22, MRM1,
TRAPPC1, GNAO1, RABEP1, CADM4, PRC1, CENPP, ARL8A, HOXD9, TST, PBDC1, MRPL34, C1orf226, ZNF532, GLUD1, MICALL2, MCM3, TALDO1, CYB561A3, TMEM164, CASP4, TCTN3, DPH7, FYN, DCAF13, ZCRB1,
DES, TBL1XR1, CTR9, TOR1AIP1, OTULINL, NOL10, CCDC25, MARCKSL1, HKDC1, RAPSN, OSBPL2, CPT1C, ACSF2, ACAT1, DNAJC8, PDPK1, ARID2, AGA, KNTC1, OTUD3, VCPIP1, CAPN15, NUDCD3, SNX17, BCKDHB,
PCIF1, KLHL13, EP400, RRP12, TTC38, BIRC6, PAFAH1B2, ZNRF1, ARFIP1, CGREF1, CEP89, BPGM, PAK4, PRAG1, CHST3, NVL, RPS21, RPUSD2, CPAP, MEPCE, RPL22L1, ARHGAP17, SIVA1, ZNF618, HERPUD2,
HNRNPD, PAICS, YRDC, PLCG2, ITGA1, CROT, CEP192, PPTC7, PUDP, ATG16L1, DEFA6, FAT2, RBPMS, CPLX2, CEP250, PIGH, SPC25, SHANK2, GIT2, BEND5, THBD, ITIH4, MIB2, MAP4, SCN11A,
RRAGD, IMPA1, SLC25A35, LRIG3, DHDDS, BCL10, ZFYVE9, NONO, MEAF6, ASB9, SEC23B, PFKL, KIF3C, IGFBP6, TSPAN10, HGFAC, IFT140, TTC33, PEX12, KANSL1, ATOX1, FSCN1, NUBP2, SART3, MAX

Set: HT1197_URINARY_TRACT
Bladder Urothelial Carcinoma cell line (Cancer Cell Line Encyclopedia)
Link: https://depmap.org/portal/cell_line/HT1197_URINARY_TRACT
